behavioral response to starvation
Caenorhabditis elegans, Gene Ontology annotations

Any process that results in a change in the behavior of an organism as a result of deprivation of nourishment.

Identifier: GO:0042595
Synonyms: behavioural response to starvation
Parent terms: is a response to starvation
Aspect: biological process
Evidence codes: IMP mutant phenotype

Genes annotated directly (3):
- mod-1 (Serotonin-gated chloride channel mod-1): involved in, IMP PMID:11100728
- ola-1 (Obg-like ATPase 1): involved in, IMP PMID:35675262
- aho-3 (Alpha/beta hydrolase domain-containing protein aho-3): involved in, IMP PMID:22512337
